microRNA set: Igfbp7
Species: Mus musculus
Database: miEAA, miRTarBase mature

microRNAs (2):
- mmu-miR-149-5p
- mmu-miR-17-5p
